TG(24:1(15Z)/20:3n6/o-18:0)
Homo sapiens, Harmonizome dataset HMDB Metabolites of Enzymes

Link: http://www.hmdb.ca/metabolites/HMDB52220
Set type: metabolite
Association: protein-metabolite associations by manual literature curation
Measurement: association by literature curation

Genes (34):
- APOA1 (apolipoprotein A1)
- APOA4 (apolipoprotein A4)
- APOA5 (apolipoprotein A5)
- APOB (apolipoprotein B)
- APOC3 (apolipoprotein C3)
- APOE (apolipoprotein E)
- CD36 (CD36 molecule (CD36 blood group))
- CEL (carboxyl ester lipase)
- CES1 (carboxylesterase 1)
- CETP (cholesteryl ester transfer protein)
- CPT1A (carnitine palmitoyltransferase 1A)
- CPT1B (carnitine palmitoyltransferase 1B)
- CPT2 (carnitine palmitoyltransferase 2)
- DGAT1 (diacylglycerol O-acyltransferase 1)
- DGAT2 (diacylglycerol O-acyltransferase 2)
- LIPA (lipase A, lysosomal acid type)
- LIPC (lipase C, hepatic type)
- LIPE (lipase E, hormone sensitive type)
- LIPF (lipase F, gastric type)
- LIPG (lipase G, endothelial type)
- LPL (lipoprotein lipase)
- MGLL (monoglyceride lipase)
- MOGAT1 (monoacylglycerol O-acyltransferase 1)
- MOGAT2 (monoacylglycerol O-acyltransferase 2)
- MOGAT3 (monoacylglycerol O-acyltransferase 3)
- MTTP (microsomal triglyceride transfer protein)
- P4HB (prolyl 4-hydroxylase subunit beta)
- PLB1 (phospholipase B1)
- PNLIP (pancreatic lipase)
- PNLIPRP1 (pancreatic lipase related protein 1)
- PNLIPRP2 (pancreatic lipase related protein 2 (gene/pseudogene))
- PNPLA3 (patatin like domain 3, 1-acylglycerol-3-phosphate O-acyltransferase)
- PNPLA4 (patatin like domain 4, phospholipase and triacylglycerol lipase)
- SLC27A1 (solute carrier family 27 member 1)
